Organism: Homo sapiens
Source: miEAA, GO Annotations indirect mature

microRNAs (803):
hsa-let-7a-2-3p, hsa-let-7a-5p, hsa-let-7b-3p, hsa-let-7b-5p, hsa-let-7c-5p, hsa-let-7d-5p, hsa-let-7e-5p, hsa-let-7f-5p, hsa-let-7g-3p, hsa-let-7g-5p, hsa-let-7i-5p, hsa-miR-1-3p, hsa-miR-100-3p, hsa-miR-100-5p, hsa-miR-101-3p, hsa-miR-103a-3p, hsa-miR-106a-5p, hsa-miR-106b-3p, hsa-miR-106b-5p, hsa-miR-107, hsa-miR-10a-3p, hsa-miR-10a-5p, hsa-miR-1183, hsa-miR-1184, hsa-miR-1203,
hsa-miR-1205, hsa-miR-1206, hsa-miR-1207-5p, hsa-miR-1226-3p, hsa-miR-1228-3p, hsa-miR-1229-3p, hsa-miR-1229-5p, hsa-miR-122b-3p, hsa-miR-1236-3p, hsa-miR-1236-5p, hsa-miR-1237-3p, hsa-miR-124-3p, hsa-miR-124-5p, hsa-miR-1247-3p, hsa-miR-1248, hsa-miR-1249-5p, hsa-miR-1250-3p, hsa-miR-1252-3p, hsa-miR-125a-3p, hsa-miR-125a-5p, hsa-miR-125b-5p, hsa-miR-126-5p, hsa-miR-1261, hsa-miR-1262, hsa-miR-1266-3p,
hsa-miR-1267, hsa-miR-127-5p, hsa-miR-1273h-3p, hsa-miR-1273h-5p, hsa-miR-1276, hsa-miR-1277-5p, hsa-miR-1278, hsa-miR-128-3p, hsa-miR-1283, hsa-miR-1289, hsa-miR-129-5p, hsa-miR-1291, hsa-miR-1293, hsa-miR-1302, hsa-miR-1304-3p, hsa-miR-1307-3p, hsa-miR-130a-3p, hsa-miR-130b-3p, hsa-miR-130b-5p, hsa-miR-132-3p, hsa-miR-132-5p, hsa-miR-1321, hsa-miR-133a-3p, hsa-miR-133b, hsa-miR-1343-5p,
hsa-miR-136-5p, hsa-miR-138-1-3p, hsa-miR-138-5p, hsa-miR-140-3p, hsa-miR-140-5p, hsa-miR-141-3p, hsa-miR-141-5p, hsa-miR-142-5p, hsa-miR-143-3p, hsa-miR-144-3p, hsa-miR-1468-3p, hsa-miR-148a-5p, hsa-miR-148b-5p, hsa-miR-149-3p, hsa-miR-149-5p, hsa-miR-151a-5p, hsa-miR-151b, hsa-miR-152-3p, hsa-miR-153-5p, hsa-miR-155-5p, hsa-miR-15a-5p, hsa-miR-15b-5p, hsa-miR-16-2-3p, hsa-miR-16-5p, hsa-miR-17-3p,
hsa-miR-17-5p, hsa-miR-181a-5p, hsa-miR-181b-5p, hsa-miR-181c-5p, hsa-miR-181d-5p, hsa-miR-182-5p, hsa-miR-1827, hsa-miR-183-5p, hsa-miR-185-5p, hsa-miR-186-5p, hsa-miR-187-5p, hsa-miR-18a-3p, hsa-miR-190a-3p, hsa-miR-191-5p, hsa-miR-1910-3p, hsa-miR-1914-5p, hsa-miR-1915-3p, hsa-miR-192-3p, hsa-miR-192-5p, hsa-miR-193a-3p, hsa-miR-193a-5p, hsa-miR-193b-3p, hsa-miR-195-3p, hsa-miR-195-5p, hsa-miR-196a-5p,
hsa-miR-196b-5p, hsa-miR-197-5p, hsa-miR-199a-3p, hsa-miR-199a-5p, hsa-miR-19a-3p, hsa-miR-19b-3p, hsa-miR-200a-3p, hsa-miR-200b-3p, hsa-miR-200c-3p, hsa-miR-202-3p, hsa-miR-203a-3p, hsa-miR-203a-5p, hsa-miR-203b-3p, hsa-miR-203b-5p, hsa-miR-205-3p, hsa-miR-20a-3p, hsa-miR-20a-5p, hsa-miR-20b-5p, hsa-miR-21-3p, hsa-miR-21-5p, hsa-miR-210-3p, hsa-miR-2117, hsa-miR-214-3p, hsa-miR-215-5p, hsa-miR-216a-3p,
hsa-miR-216a-5p, hsa-miR-216b-5p, hsa-miR-218-1-3p, hsa-miR-218-5p, hsa-miR-219b-3p, hsa-miR-22-3p, hsa-miR-221-3p, hsa-miR-222-3p, hsa-miR-224-5p, hsa-miR-2276-3p, hsa-miR-2276-5p, hsa-miR-2278, hsa-miR-23b-3p, hsa-miR-24-3p, hsa-miR-2467-3p, hsa-miR-2467-5p, hsa-miR-25-3p, hsa-miR-25-5p, hsa-miR-26a-1-3p, hsa-miR-26a-5p, hsa-miR-26b-3p, hsa-miR-26b-5p, hsa-miR-27a-3p, hsa-miR-27b-3p, hsa-miR-296-3p,
hsa-miR-299-3p, hsa-miR-299-5p, hsa-miR-29a-3p, hsa-miR-29a-5p, hsa-miR-29b-2-5p, hsa-miR-29b-3p, hsa-miR-29c-3p, hsa-miR-301a-3p, hsa-miR-301b-3p, hsa-miR-302a-3p, hsa-miR-302a-5p, hsa-miR-302b-3p, hsa-miR-302c-3p, hsa-miR-302c-5p, hsa-miR-302d-3p, hsa-miR-302e, hsa-miR-302f, hsa-miR-3064-3p, hsa-miR-3074-5p, hsa-miR-30a-3p, hsa-miR-30a-5p, hsa-miR-30b-3p, hsa-miR-30b-5p, hsa-miR-30c-1-3p, hsa-miR-30c-2-3p,
hsa-miR-30c-5p, hsa-miR-30d-3p, hsa-miR-30d-5p, hsa-miR-30e-3p, hsa-miR-30e-5p, hsa-miR-31-5p, hsa-miR-3119, hsa-miR-3120-5p, hsa-miR-3121-3p, hsa-miR-3122, hsa-miR-3123, hsa-miR-3125, hsa-miR-3130-3p, hsa-miR-3132, hsa-miR-3133, hsa-miR-3140-5p, hsa-miR-3148, hsa-miR-3150a-3p, hsa-miR-3153, hsa-miR-3158-5p, hsa-miR-3160-3p, hsa-miR-3160-5p, hsa-miR-3163, hsa-miR-3166, hsa-miR-3168,
hsa-miR-3173-3p, hsa-miR-3175, hsa-miR-3177-3p, hsa-miR-3178, hsa-miR-3184-5p, hsa-miR-3188, hsa-miR-3190-5p, hsa-miR-3192-3p, hsa-miR-3192-5p, hsa-miR-3198, hsa-miR-3199, hsa-miR-32-5p, hsa-miR-3200-3p, hsa-miR-320a-3p, hsa-miR-320b, hsa-miR-320c, hsa-miR-320d, hsa-miR-320e, hsa-miR-323b-3p, hsa-miR-324-3p, hsa-miR-330-3p, hsa-miR-331-3p, hsa-miR-335-5p, hsa-miR-33a-5p, hsa-miR-33b-5p,
hsa-miR-340-5p, hsa-miR-342-3p, hsa-miR-342-5p, hsa-miR-34a-3p, hsa-miR-34a-5p, hsa-miR-34c-5p, hsa-miR-3606-3p, hsa-miR-3609, hsa-miR-361-5p, hsa-miR-3612, hsa-miR-3613-3p, hsa-miR-3614-5p, hsa-miR-3617-3p, hsa-miR-3617-5p, hsa-miR-3622a-5p, hsa-miR-363-3p, hsa-miR-363-5p, hsa-miR-3646, hsa-miR-3658, hsa-miR-3659, hsa-miR-365a-3p, hsa-miR-3662, hsa-miR-3666, hsa-miR-3667-3p, hsa-miR-367-3p,
hsa-miR-367-5p, hsa-miR-3674, hsa-miR-3675-3p, hsa-miR-3678-3p, hsa-miR-3680-3p, hsa-miR-3681-3p, hsa-miR-3684, hsa-miR-3689a-3p, hsa-miR-3689b-3p, hsa-miR-3689c, hsa-miR-3689d, hsa-miR-3691-3p, hsa-miR-370-3p, hsa-miR-371b-5p, hsa-miR-372-3p, hsa-miR-373-3p, hsa-miR-373-5p, hsa-miR-374a-5p, hsa-miR-374b-3p, hsa-miR-374b-5p, hsa-miR-374c-5p, hsa-miR-375-3p, hsa-miR-376b-3p, hsa-miR-377-5p, hsa-miR-382-3p,
hsa-miR-382-5p, hsa-miR-383-3p, hsa-miR-3910, hsa-miR-3913-5p, hsa-miR-3916, hsa-miR-3920, hsa-miR-3925-5p, hsa-miR-3926, hsa-miR-3927-3p, hsa-miR-3928-5p, hsa-miR-3929, hsa-miR-3942-3p, hsa-miR-3942-5p, hsa-miR-3976, hsa-miR-3978, hsa-miR-410-3p, hsa-miR-421, hsa-miR-423-3p, hsa-miR-423-5p, hsa-miR-424-5p, hsa-miR-425-3p, hsa-miR-4257, hsa-miR-4260, hsa-miR-4265, hsa-miR-4272,
hsa-miR-4273, hsa-miR-4280, hsa-miR-4282, hsa-miR-4284, hsa-miR-429, hsa-miR-4292, hsa-miR-4294, hsa-miR-4295, hsa-miR-4296, hsa-miR-4298, hsa-miR-4305, hsa-miR-4306, hsa-miR-4308, hsa-miR-4309, hsa-miR-4310, hsa-miR-4311, hsa-miR-4316, hsa-miR-4317, hsa-miR-4322, hsa-miR-4325, hsa-miR-433-3p, hsa-miR-4423-3p, hsa-miR-4429, hsa-miR-4433a-5p, hsa-miR-4433b-5p,
hsa-miR-4436b-3p, hsa-miR-4445-3p, hsa-miR-4446-5p, hsa-miR-4451, hsa-miR-4458, hsa-miR-4460, hsa-miR-4466, hsa-miR-4468, hsa-miR-4478, hsa-miR-4480, hsa-miR-4482-3p, hsa-miR-4483, hsa-miR-4487, hsa-miR-4493, hsa-miR-4496, hsa-miR-449a, hsa-miR-449b-5p, hsa-miR-4500, hsa-miR-4506, hsa-miR-4508, hsa-miR-450a-1-3p, hsa-miR-450b-5p, hsa-miR-4510, hsa-miR-4515, hsa-miR-4517,
hsa-miR-451b, hsa-miR-4523, hsa-miR-4524a-5p, hsa-miR-4524b-5p, hsa-miR-4530, hsa-miR-4537, hsa-miR-4539, hsa-miR-454-3p, hsa-miR-455-3p, hsa-miR-4632-5p, hsa-miR-4635, hsa-miR-4638-5p, hsa-miR-4640-5p, hsa-miR-4644, hsa-miR-4648, hsa-miR-4649-3p, hsa-miR-4650-3p, hsa-miR-4652-3p, hsa-miR-4658, hsa-miR-4659a-3p, hsa-miR-4659b-3p, hsa-miR-4662a-3p, hsa-miR-4666b, hsa-miR-4667-3p, hsa-miR-4667-5p,
hsa-miR-4668-3p, hsa-miR-4668-5p, hsa-miR-4669, hsa-miR-4680-5p, hsa-miR-4687-3p, hsa-miR-4688, hsa-miR-4691-5p, hsa-miR-4693-3p, hsa-miR-4695-5p, hsa-miR-4698, hsa-miR-4699-5p, hsa-miR-4700-3p, hsa-miR-4700-5p, hsa-miR-4701-3p, hsa-miR-4703-5p, hsa-miR-4704-5p, hsa-miR-4708-3p, hsa-miR-4708-5p, hsa-miR-4709-3p, hsa-miR-4715-3p, hsa-miR-4719, hsa-miR-4720-3p, hsa-miR-4721, hsa-miR-4722-5p, hsa-miR-4726-3p,
hsa-miR-4726-5p, hsa-miR-4728-5p, hsa-miR-4729, hsa-miR-4731-5p, hsa-miR-4735-5p, hsa-miR-4739, hsa-miR-4742-5p, hsa-miR-4744, hsa-miR-4747-5p, hsa-miR-4753-3p, hsa-miR-4754, hsa-miR-4755-3p, hsa-miR-4756-5p, hsa-miR-4760-3p, hsa-miR-4760-5p, hsa-miR-4761-3p, hsa-miR-4761-5p, hsa-miR-4762-3p, hsa-miR-4764-3p, hsa-miR-4765, hsa-miR-4766-5p, hsa-miR-4768-3p, hsa-miR-4768-5p, hsa-miR-4770, hsa-miR-4771,
hsa-miR-4772-3p, hsa-miR-4775, hsa-miR-4777-3p, hsa-miR-4778-5p, hsa-miR-4779, hsa-miR-4783-3p, hsa-miR-4786-5p, hsa-miR-4793-5p, hsa-miR-4795-3p, hsa-miR-4795-5p, hsa-miR-4796-3p, hsa-miR-4797-5p, hsa-miR-4802-3p, hsa-miR-4804-3p, hsa-miR-483-3p, hsa-miR-484, hsa-miR-485-5p, hsa-miR-486-3p, hsa-miR-487a-5p, hsa-miR-487b-5p, hsa-miR-490-3p, hsa-miR-491-5p, hsa-miR-493-3p, hsa-miR-494-3p, hsa-miR-495-5p,
hsa-miR-496, hsa-miR-497-3p, hsa-miR-497-5p, hsa-miR-498-5p, hsa-miR-499a-3p, hsa-miR-499b-3p, hsa-miR-5001-3p, hsa-miR-5003-5p, hsa-miR-5008-5p, hsa-miR-500a-5p, hsa-miR-501-5p, hsa-miR-5011-3p, hsa-miR-5011-5p, hsa-miR-503-5p, hsa-miR-507, hsa-miR-5087, hsa-miR-5090, hsa-miR-5091, hsa-miR-510-3p, hsa-miR-513a-3p, hsa-miR-513a-5p, hsa-miR-513b-5p, hsa-miR-513c-3p, hsa-miR-5186, hsa-miR-5187-3p,
hsa-miR-518a-5p, hsa-miR-5191, hsa-miR-5193, hsa-miR-5196-3p, hsa-miR-5196-5p, hsa-miR-519a-3p, hsa-miR-519b-3p, hsa-miR-519c-3p, hsa-miR-519d-3p, hsa-miR-520a-3p, hsa-miR-520b-3p, hsa-miR-520c-3p, hsa-miR-520d-3p, hsa-miR-520e-3p, hsa-miR-520f-3p, hsa-miR-520g-3p, hsa-miR-520h, hsa-miR-526b-3p, hsa-miR-526b-5p, hsa-miR-527, hsa-miR-539-5p, hsa-miR-542-3p, hsa-miR-544a, hsa-miR-545-3p, hsa-miR-548aa,
hsa-miR-548ac, hsa-miR-548ah-5p, hsa-miR-548aj-5p, hsa-miR-548al, hsa-miR-548an, hsa-miR-548ap-3p, hsa-miR-548as-3p, hsa-miR-548at-3p, hsa-miR-548aw, hsa-miR-548ay-3p, hsa-miR-548az-5p, hsa-miR-548bb-3p, hsa-miR-548d-3p, hsa-miR-548e-5p, hsa-miR-548f-5p, hsa-miR-548g-5p, hsa-miR-548h-3p, hsa-miR-548l, hsa-miR-548m, hsa-miR-548n, hsa-miR-548p, hsa-miR-548s, hsa-miR-548t-3p, hsa-miR-548t-5p, hsa-miR-548u,
hsa-miR-548v, hsa-miR-548x-5p, hsa-miR-548z, hsa-miR-552-5p, hsa-miR-557, hsa-miR-5579-5p, hsa-miR-558, hsa-miR-5582-5p, hsa-miR-5583-3p, hsa-miR-5584-3p, hsa-miR-5585-3p, hsa-miR-5587-5p, hsa-miR-5589-5p, hsa-miR-5590-3p, hsa-miR-561-3p, hsa-miR-562, hsa-miR-564, hsa-miR-5680, hsa-miR-5682, hsa-miR-5690, hsa-miR-5692a, hsa-miR-5692b, hsa-miR-5692c, hsa-miR-5696, hsa-miR-5697,
hsa-miR-570-3p, hsa-miR-5739, hsa-miR-574-5p, hsa-miR-577, hsa-miR-578, hsa-miR-579-3p, hsa-miR-580-5p, hsa-miR-582-5p, hsa-miR-583, hsa-miR-585-5p, hsa-miR-586, hsa-miR-590-3p, hsa-miR-591, hsa-miR-593-3p, hsa-miR-595, hsa-miR-605-3p, hsa-miR-6075, hsa-miR-6076, hsa-miR-6082, hsa-miR-6086, hsa-miR-6088, hsa-miR-6124, hsa-miR-6127, hsa-miR-6129, hsa-miR-6130,
hsa-miR-6133, hsa-miR-615-3p, hsa-miR-616-5p, hsa-miR-625-3p, hsa-miR-627-3p, hsa-miR-633, hsa-miR-634, hsa-miR-636, hsa-miR-641, hsa-miR-642a-5p, hsa-miR-644a, hsa-miR-648, hsa-miR-649, hsa-miR-6499-3p, hsa-miR-650, hsa-miR-6500-3p, hsa-miR-6501-3p, hsa-miR-6502-3p, hsa-miR-6504-3p, hsa-miR-6507-5p, hsa-miR-651-3p, hsa-miR-651-5p, hsa-miR-6511a-5p, hsa-miR-6511b-5p, hsa-miR-6512-5p,
hsa-miR-6513-5p, hsa-miR-6514-3p, hsa-miR-6516-5p, hsa-miR-652-3p, hsa-miR-655-3p, hsa-miR-656-3p, hsa-miR-658, hsa-miR-659-3p, hsa-miR-664a-3p, hsa-miR-664b-3p, hsa-miR-665, hsa-miR-671-3p, hsa-miR-6718-5p, hsa-miR-6721-5p, hsa-miR-6727-5p, hsa-miR-6731-5p, hsa-miR-6733-3p, hsa-miR-6733-5p, hsa-miR-6734-3p, hsa-miR-6735-5p, hsa-miR-6736-5p, hsa-miR-6739-5p, hsa-miR-6740-3p, hsa-miR-6740-5p, hsa-miR-6741-3p,
hsa-miR-6741-5p, hsa-miR-6743-5p, hsa-miR-6745, hsa-miR-6746-5p, hsa-miR-6748-5p, hsa-miR-6749-3p, hsa-miR-675-5p, hsa-miR-6756-5p, hsa-miR-6758-5p, hsa-miR-6759-5p, hsa-miR-6761-5p, hsa-miR-6763-5p, hsa-miR-6764-5p, hsa-miR-6766-5p, hsa-miR-6769a-5p, hsa-miR-6769b-5p, hsa-miR-6770-5p, hsa-miR-6771-3p, hsa-miR-6771-5p, hsa-miR-6775-3p, hsa-miR-6775-5p, hsa-miR-6776-5p, hsa-miR-6777-3p, hsa-miR-6778-3p, hsa-miR-6779-5p,
hsa-miR-6780a-5p, hsa-miR-6785-5p, hsa-miR-6788-5p, hsa-miR-6790-5p, hsa-miR-6791-3p, hsa-miR-6791-5p, hsa-miR-6792-3p, hsa-miR-6793-5p, hsa-miR-6796-3p, hsa-miR-6796-5p, hsa-miR-6797-3p, hsa-miR-6797-5p, hsa-miR-6799-5p, hsa-miR-6801-3p, hsa-miR-6801-5p, hsa-miR-6806-3p, hsa-miR-6807-5p, hsa-miR-6808-3p, hsa-miR-6808-5p, hsa-miR-6809-3p, hsa-miR-6809-5p, hsa-miR-6810-3p, hsa-miR-6811-3p, hsa-miR-6811-5p, hsa-miR-6814-5p,
hsa-miR-6817-3p, hsa-miR-6818-3p, hsa-miR-6822-3p, hsa-miR-6825-3p, hsa-miR-6825-5p, hsa-miR-6827-5p, hsa-miR-6829-3p, hsa-miR-6831-5p, hsa-miR-6833-3p, hsa-miR-6834-3p, hsa-miR-6836-3p, hsa-miR-6838-5p, hsa-miR-6840-3p, hsa-miR-6849-3p, hsa-miR-6851-3p, hsa-miR-6851-5p, hsa-miR-6853-3p, hsa-miR-6856-5p, hsa-miR-6859-5p, hsa-miR-6863, hsa-miR-6868-3p, hsa-miR-6871-3p, hsa-miR-6871-5p, hsa-miR-6873-3p, hsa-miR-6873-5p,
hsa-miR-6874-3p, hsa-miR-6875-3p, hsa-miR-6878-5p, hsa-miR-6879-5p, hsa-miR-6881-3p, hsa-miR-6882-5p, hsa-miR-6883-5p, hsa-miR-6884-5p, hsa-miR-6886-3p, hsa-miR-6887-3p, hsa-miR-6888-3p, hsa-miR-6890-3p, hsa-miR-6891-5p, hsa-miR-6892-3p, hsa-miR-6893-3p, hsa-miR-6893-5p, hsa-miR-6894-3p, hsa-miR-6895-3p, hsa-miR-6895-5p, hsa-miR-7-5p, hsa-miR-7106-3p, hsa-miR-7106-5p, hsa-miR-7110-3p, hsa-miR-7150, hsa-miR-7152-5p,
hsa-miR-7154-5p, hsa-miR-7156-5p, hsa-miR-7157-5p, hsa-miR-7158-3p, hsa-miR-7160-3p, hsa-miR-7160-5p, hsa-miR-7161-5p, hsa-miR-744-5p, hsa-miR-760, hsa-miR-766-3p, hsa-miR-767-5p, hsa-miR-769-3p, hsa-miR-769-5p, hsa-miR-7703, hsa-miR-7843-5p, hsa-miR-7844-5p, hsa-miR-7973, hsa-miR-7977, hsa-miR-8052, hsa-miR-8057, hsa-miR-8060, hsa-miR-8061, hsa-miR-8063, hsa-miR-8068, hsa-miR-8085,
hsa-miR-8089, hsa-miR-8485, hsa-miR-873-3p, hsa-miR-877-3p, hsa-miR-877-5p, hsa-miR-885-5p, hsa-miR-887-5p, hsa-miR-888-5p, hsa-miR-889-3p, hsa-miR-892b, hsa-miR-9-5p, hsa-miR-92a-3p, hsa-miR-92b-3p, hsa-miR-93-3p, hsa-miR-93-5p, hsa-miR-935, hsa-miR-939-5p, hsa-miR-940, hsa-miR-942-3p, hsa-miR-942-5p, hsa-miR-95-5p, hsa-miR-9500, hsa-miR-96-5p, hsa-miR-98-5p, hsa-miR-99a-3p,
hsa-miR-99a-5p, hsa-miR-99b-3p, hsa-miR-99b-5p

microRNA set: regulation of macroautophagy (GO:0016241)
